GO term: L-aminoadipate-semialdehyde dehydrogenase [NAD(P)+] activity
Species: Homo sapiens
Database: Gene Ontology annotations
Description: Catalysis of the reaction: (S)-2-amino-6-oxohexanoate + NAD(P)+ + H2O = L-2-aminoadipate + NAD(P)H + 2 H+.
Identifier: GO:0004043
Synonyms: L-aminoadipate-semialdehyde dehydrogenase activity
Parent terms: is a aldehyde dehydrogenase [NAD(P)+] activity
Aspect: molecular function
Evidence codes: IDA direct assay; IEA electronic annotation; IMP mutant phenotype

Genes annotated directly (1):
- ALDH7A1 (aldehyde dehydrogenase 7 family member A1): enables, IMP PMID:16491085; IDA PMID:20207735; IMP PMID:20554659; IMP PMID:31302938; 4 more
